Relations of Homo sapiens LRRK2 in curated interaction databases, through Pathway Commons (part 3 of 3)

LRRK2 interacts with PTPN11 (IntAct) [PMID 31046837]; PTPN23 (BioGRID) [PMID 19001729]; PTRH2 (IntAct/BioGRID) [PMID 31046837]; PUF60 (BioGRID) [PMID 31046837]; PUM1 (IntAct) [PMID 31046837]; PUS1 (IntAct) [PMID 31046837]; PYCR1 (IntAct) [PMID 24725412]; PYCR2 (IntAct) [PMID 31046837]; PYCR3 (IntAct) [PMID 31046837]; PYGB (IntAct) [PMID 24725412, 31046837]; PYGL (IntAct) [PMID 31046837]; PYM1 (IntAct) [PMID 24947832]; QARS1 (IntAct) [PMID 31046837]; QNG1 (IntAct) [PMID 31046837]; QPCTL (IntAct) [PMID 24947832]; QRICH1 (IntAct) [PMID 31046837]; RAB10 (IntAct/BioGRID) [PMID 26824392, 31046837]; RAB11A (BioGRID) [PMID 26355680]; RAB11B (BioGRID) [PMID 26355680]; RAB11FIP2 (IntAct/BioGRID) [PMID 24510904]; RAB12 (IntAct) [PMID 26824392]; RAB13 (IntAct) [PMID 31046837]; RAB14 (IntAct) [PMID 31046837]; RAB1A (IntAct) [PMID 26824392, 31046837]; RAB1B (IntAct/BioGRID) [PMID 26824392, 31046837, 32227113].
LRRK2 interacts with RAB21 (IntAct/BioGRID) [PMID 31046837]; RAB29 (IntAct/BioGRID) [PMID 24510904, 31552791, 35266954]; RAB32 (IntAct) [PMID 25360523, 31552791]; RAB35 (IntAct) [PMID 31046837]; RAB38 (IntAct) [PMID 31552791]; RAB3C (IntAct) [PMID 31046837]; RAB3GAP2 (IntAct) [PMID 31046837]; RAB5A (BioGRID) [PMID 26355680]; RAB5B (IntAct/BioGRID) [PMID 18445495, 25605758, 26355680, 27314038]; RAB5C (IntAct) [PMID 31046837]; RAB7A (IntAct/BioGRID) [PMID 26355680, 31046837]; RAB8A (IntAct) [PMID 26824392, 31046837, 32017888, 32227113]; RABGGTB (IntAct) [PMID 31046837]; RAC1 (IntAct/BioGRID) [PMID 21454543, 24687852, 31046837]; RACK1 (IntAct) [PMID 24725412, 31046837]; RAD21 (IntAct) [PMID 31046837]; RAD50 (IntAct) [PMID 31046837]; RAD51AP1 (IntAct/BioGRID) [PMID 29513927]; RAI14 (BioGRID) [PMID 20876399]; RALYL (BioGRID) [PMID 19001729]; RAN (IntAct) [PMID 31046837]; RANBP1 (IntAct/BioGRID) [PMID 23075850, 31046837]; RANBP2 (IntAct) [PMID 23075850, 31046837]; RANGAP1 (IntAct) [PMID 31046837]; RAP1B (IntAct) [PMID 31046837].
LRRK2 interacts with RAP1GDS1 (IntAct) [PMID 31046837]; RAPGEF4 (IntAct/BioGRID) [PMID 29513927]; RARS1 (IntAct) [PMID 31046837]; RASL11B (BioGRID) [PMID 29513927]; RAVER1 (IntAct) [PMID 31046837]; RBBP4 (IntAct) [PMID 23075850]; RBBP6 (IntAct) [PMID 23075850]; RBBP7 (IntAct) [PMID 23075850, 31046837]; RBBP8 (IntAct) [PMID 24947832]; RBIS (IntAct/BioGRID) [PMID 24510904]; RBM14 (IntAct) [PMID 31046837]; RBM17 (IntAct) [PMID 31046837]; RBM22 (IntAct) [PMID 31046837]; RBM25 (IntAct) [PMID 31046837]; RBM26 (IntAct) [PMID 31046837]; RBM39 (IntAct) [PMID 24725412, 31046837]; RBM42 (IntAct) [PMID 31046837]; RCC1 (IntAct) [PMID 31046837]; RCC2 (IntAct) [PMID 31046837]; RCN2 (IntAct) [PMID 31046837]; RDX (IntAct) [PMID 31046837]; RECQL (IntAct) [PMID 31046837]; REPS1 (IntAct) [PMID 31046837]; RFC1 (IntAct) [PMID 31046837]; RFC3 (IntAct) [PMID 31046837].
LRRK2 interacts with RFC4 (IntAct) [PMID 31046837]; RGS1 (IntAct) [PMID 24947832]; RGS2 (IntAct) [PMID 24794857]; RHBDD1 (IntAct/BioGRID) [PMID 29513927]; RHNO1 (IntAct) [PMID 24947832]; RHOA (IntAct/BioGRID) [PMID 21454543, 31046837]; RHOT1 (IntAct) [PMID 31046837]; RIC8A (IntAct) [PMID 31046837]; RIF1 (IntAct/BioGRID) [PMID 23075850, 31046837]; RING1 (IntAct) [PMID 31046837]; RIOK1 (IntAct) [PMID 31046837]; RIOX2 (IntAct) [PMID 31046837]; RIPK1 (IntAct/BioGRID) [PMID 19176810]; RIPK2 (BioGRID) [PMID 20949042]; RIT1 (IntAct/BioGRID) [PMID 29513927]; RLIG1 (IntAct) [PMID 31046837]; RNF20 (IntAct) [PMID 31046837]; RNF40 (IntAct) [PMID 31046837]; RNH1 (IntAct) [PMID 31046837]; RNPS1 (IntAct) [PMID 31046837]; RO60 (IntAct) [PMID 24725412, 31046837]; ROCK2 (IntAct) [PMID 31046837]; RPA1 (IntAct/BioGRID) [PMID 31046837]; RPA3 (IntAct/BioGRID) [PMID 31046837]; RPAP3 (IntAct/BioGRID) [PMID 24510904].
LRRK2 interacts with RPL10 (IntAct) [PMID 31046837]; RPL10A (IntAct) [PMID 24725412, 31046837]; RPL11 (IntAct) [PMID 24725412, 31046837]; RPL12 (IntAct) [PMID 24725412, 31046837]; RPL13 (IntAct) [PMID 24725412, 31046837]; RPL13A (IntAct) [PMID 31046837]; RPL14 (IntAct) [PMID 24725412]; RPL15 (IntAct) [PMID 31046837]; RPL17 (IntAct) [PMID 24725412]; RPL18 (IntAct) [PMID 31046837]; RPL18A (IntAct) [PMID 31046837]; RPL19 (IntAct) [PMID 24725412, 31046837]; RPL21 (IntAct) [PMID 24725412, 31046837]; RPL22 (IntAct) [PMID 31046837]; RPL22L1 (IntAct) [PMID 31046837]; RPL23 (IntAct/BioGRID) [PMID 18214993, 24725412, 31046837]; RPL23A (IntAct) [PMID 24725412, 31046837]; RPL24 (IntAct) [PMID 24725412, 31046837]; RPL26 (IntAct) [PMID 31046837]; RPL27 (IntAct) [PMID 31046837]; RPL27A (IntAct) [PMID 31046837]; RPL28 (IntAct) [PMID 31046837]; RPL3 (IntAct) [PMID 24725412, 31046837]; RPL30 (IntAct) [PMID 24725412, 31046837]; RPL31 (IntAct) [PMID 31046837].
LRRK2 interacts with RPL32 (IntAct) [PMID 31046837]; RPL34 (IntAct) [PMID 24725412, 31046837]; RPL35 (IntAct/BioGRID) [PMID 31046837]; RPL35A (IntAct) [PMID 31046837]; RPL36 (IntAct) [PMID 31046837]; RPL36A (IntAct) [PMID 24725412]; RPL36AL (IntAct) [PMID 31046837]; RPL37A (IntAct) [PMID 31046837]; RPL38 (IntAct) [PMID 31046837]; RPL39 (IntAct) [PMID 24725412]; RPL5 (IntAct) [PMID 31046837]; RPL7A (IntAct) [PMID 31046837]; RPL8 (IntAct) [PMID 31046837]; RPL9 (IntAct) [PMID 24725412, 31046837]; RPL9P7 (IntAct) [PMID 24725412, 31046837]; RPL9P8 (IntAct) [PMID 24725412, 31046837]; RPLP0 (IntAct) [PMID 24725412, 31046837]; RPLP1 (IntAct) [PMID 31046837]; RPLP2 (IntAct/BioGRID) [PMID 31046837]; RPN1 (IntAct) [PMID 31046837]; RPP25 (IntAct) [PMID 32814053]; RPP30 (IntAct) [PMID 31046837]; RPP38 (IntAct) [PMID 31046837]; RPS10 (IntAct/BioGRID) [PMID 31046837]; RPS11 (IntAct) [PMID 24725412, 31046837].
LRRK2 interacts with RPS12 (IntAct) [PMID 31046837]; RPS13 (IntAct) [PMID 24725412, 31046837]; RPS14 (IntAct) [PMID 24725412, 31046837]; RPS15 (IntAct/BioGRID) [PMID 24725412, 24947832, 26824392, 31046837]; RPS15A (IntAct) [PMID 24725412, 31046837]; RPS16 (IntAct) [PMID 24725412, 31046837]; RPS17 (IntAct) [PMID 31046837]; RPS18 (IntAct) [PMID 24725412, 31046837]; RPS19 (IntAct/BioGRID) [PMID 24725412, 31046837]; RPS2 (IntAct) [PMID 24725412, 31046837]; RPS20 (IntAct) [PMID 24725412, 24947832, 31046837]; RPS21 (IntAct/BioGRID) [PMID 31046837]; RPS23 (IntAct) [PMID 24725412, 31046837]; RPS24 (IntAct) [PMID 31046837]; RPS25 (IntAct) [PMID 31046837]; RPS26 (IntAct) [PMID 31046837]; RPS27 (IntAct) [PMID 24725412, 31046837]; RPS27A (IntAct/DIP) [PMID 19196961, 31046837]; RPS28 (IntAct/BioGRID) [PMID 31046837]; RPS29 (IntAct) [PMID 31046837]; RPS3 (IntAct) [PMID 24725412, 31046837]; RPS3A (IntAct) [PMID 24725412, 31046837]; RPS4X (IntAct) [PMID 31046837]; RPS5 (IntAct) [PMID 24725412, 31046837]; RPS6 (IntAct) [PMID 31046837].
LRRK2 interacts with RPS6KA3 (IntAct) [PMID 31046837]; RPS6KB2 (IntAct/BioGRID) [PMID 29513927]; RPS7 (IntAct) [PMID 24725412, 31046837]; RPS8 (IntAct/BioGRID) [PMID 18214993, 24725412, 31046837]; RPS9 (IntAct) [PMID 31046837]; RPSA (IntAct/BioGRID) [PMID 24947832, 31046837]; RPTOR (IntAct) [PMID 31046837]; RRM1 (IntAct/BioGRID) [PMID 31046837]; RRP12 (IntAct) [PMID 31046837]; RTCB (IntAct) [PMID 31046837]; RTRAF (IntAct) [PMID 31046837]; RUFY1 (IntAct) [PMID 31046837]; RUVBL2 (IntAct/BioGRID) [PMID 23075850, 31046837]; S100A8 (IntAct) [PMID 31046837]; SAAL1 (IntAct) [PMID 31046837]; SACM1L (IntAct) [PMID 31046837]; SAE1 (IntAct/BioGRID) [PMID 31046837]; SAFB (IntAct) [PMID 23075850]; SAFB2 (IntAct) [PMID 23075850]; SAMHD1 (IntAct) [PMID 24725412, 31046837]; SAR1A (BioGRID) [PMID 35844135]; SARS1 (IntAct) [PMID 31046837]; SART3 (IntAct) [PMID 31046837]; SBDS (IntAct) [PMID 31046837]; SBSN (IntAct) [PMID 31046837].
LRRK2 interacts with SCAMP3 (IntAct) [PMID 31046837]; SCCPDH (IntAct) [PMID 31046837]; SCEL (IntAct/BioGRID) [PMID 29513927]; SCFD1 (IntAct/BioGRID) [PMID 17400507]; SCO2 (IntAct) [PMID 31046837]; SCRIB (IntAct) [PMID 31046837]; SCYL2 (IntAct) [PMID 31046837]; SDAD1 (IntAct) [PMID 31046837]; SDHA (IntAct) [PMID 31046837]; SDHB (IntAct) [PMID 31046837]; SEC11A (IntAct) [PMID 31046837]; SEC16A (IntAct) [PMID 25201882, 31046837]; SEC22B (IntAct) [PMID 31046837]; SEC23B (IntAct) [PMID 31046837]; SEC24A (IntAct) [PMID 31046837]; SEC24C (IntAct) [PMID 31046837]; SEC31A (IntAct) [PMID 31046837]; SEC61A1 (IntAct) [PMID 31046837]; SEM1 (IntAct) [PMID 32814053]; SENP3 (IntAct) [PMID 24725412, 31046837]; SEPTIN11 (IntAct) [PMID 31046837]; SEPTIN2 (IntAct) [PMID 31046837]; SEPTIN8 (IntAct) [PMID 31046837]; SEPTIN9 (IntAct) [PMID 31046837]; SERBP1 (IntAct) [PMID 31046837].
LRRK2 interacts with SERF1A (IntAct/BioGRID) [PMID 29513927]; SERF1B (IntAct/BioGRID) [PMID 29513927]; SERPINB12 (IntAct) [PMID 31046837]; SERPINB6 (IntAct) [PMID 31046837]; SERPINH1 (IntAct) [PMID 31046837]; SESN2 (IntAct) [PMID 31046837]; SETSIP (IntAct) [PMID 31046837]; SF1 (IntAct/BioGRID) [PMID 31046837]; SF3A1 (IntAct/BioGRID) [PMID 31046837]; SF3B1 (IntAct) [PMID 31046837]; SF3B2 (IntAct) [PMID 24725412, 31046837]; SF3B3 (IntAct) [PMID 24725412, 31046837]; SF3B4 (IntAct) [PMID 31046837]; SF3B5 (IntAct) [PMID 31046837]; SF3B6 (IntAct) [PMID 31046837]; SFN (IntAct/BioGRID) [PMID 24510904, 28202711, 31046837]; SFPQ (IntAct) [PMID 31046837]; SFXN1 (IntAct) [PMID 24725412, 31046837]; SFXN4 (IntAct) [PMID 31046837]; SGPL1 (IntAct) [PMID 31046837]; SH3GL1 (IntAct/BioGRID) [PMID 22998870, 31046837]; SH3GL2 (IntAct/BioGRID) [PMID 22998870, 25501810]; SH3GL3 (BioGRID) [PMID 22998870]; SHMT2 (IntAct) [PMID 31046837]; SKA3 (IntAct/BioGRID) [PMID 29513927].
LRRK2 interacts with SLC12A2 (IntAct) [PMID 31046837]; SLC16A1 (IntAct) [PMID 31046837]; SLC1A5 (IntAct) [PMID 31046837]; SLC25A1 (IntAct) [PMID 24725412]; SLC25A10 (IntAct) [PMID 31046837]; SLC25A11 (IntAct) [PMID 24725412, 31046837]; SLC25A22 (IntAct) [PMID 24725412, 31046837]; SLC25A3 (IntAct) [PMID 31046837]; SLC25A4 (IntAct) [PMID 21370995, 24725412, 31046837]; SLC25A5 (IntAct) [PMID 21370995, 24725412, 31046837]; SLC25A6 (IntAct) [PMID 21370995, 24725412]; SLC30A7 (IntAct) [PMID 31046837]; SLC37A4 (IntAct) [PMID 31046837]; SLC3A2 (IntAct) [PMID 31046837]; SLC7A5 (IntAct) [PMID 31046837]; SLFN5 (IntAct) [PMID 24725412]; SLIRP (IntAct/BioGRID) [PMID 31046837]; SLK (IntAct) [PMID 31046837]; SMAP1 (IntAct) [PMID 24725412]; SMARCA5 (IntAct/BioGRID) [PMID 31046837]; SMARCB1 (IntAct) [PMID 31046837]; SMARCC1 (IntAct) [PMID 31046837]; SMC1A (IntAct) [PMID 31046837]; SMC2 (IntAct) [PMID 31046837]; SMC4 (IntAct) [PMID 31046837].
LRRK2 interacts with SMN1 (IntAct) [PMID 31046837]; SMN2 (IntAct) [PMID 31046837]; SMPD4 (IntAct) [PMID 31046837]; SMS (IntAct) [PMID 31046837]; SMTNL2 (IntAct/BioGRID) [PMID 29513927]; SMU1 (IntAct) [PMID 31046837]; SNAP25 (IntAct) [PMID 24687852]; SNAPIN (IntAct) [PMID 23949442]; SNCA (IntAct/BioGRID) [PMID 19878656, 23183827]; SNRNP200 (IntAct) [PMID 31046837]; SNRNP40 (IntAct/BioGRID) [PMID 31046837]; SNRNP70 (IntAct) [PMID 31046837]; SNRPA1 (IntAct) [PMID 31046837]; SNRPB (BioGRID) [PMID 31046837]; SNRPB2 (IntAct) [PMID 31046837]; SNRPD1 (IntAct) [PMID 31046837]; SNRPD2 (IntAct) [PMID 31046837]; SNRPD3 (IntAct) [PMID 31046837]; SNRPE (IntAct) [PMID 31046837]; SNX27 (IntAct) [PMID 31046837]; SNX3 (IntAct/BioGRID) [PMID 31046837]; SNX6 (IntAct) [PMID 31046837]; SNX9 (IntAct) [PMID 24947832]; SON (IntAct) [PMID 31046837]; SP100 (IntAct) [PMID 24947832].
LRRK2 interacts with SPART (IntAct) [PMID 31046837]; SPATA22 (IntAct) [PMID 32814053]; SPATA24 (IntAct) [PMID 24947832]; SPATS2 (IntAct/BioGRID) [PMID 29513927]; SPCS2 (IntAct) [PMID 31046837]; SPIN1 (IntAct) [PMID 24947832]; SPRR1B (IntAct) [PMID 31046837]; SPTAN1 (IntAct) [PMID 31046837]; SPTBN1 (IntAct) [PMID 31046837]; SPTLC1 (IntAct) [PMID 24725412, 31046837]; SQSTM1 (IntAct/BioGRID) [PMID 27631370, 29519959]; SRM (IntAct) [PMID 31046837]; SRP14 (IntAct/BioGRID) [PMID 31046837]; SRP54 (IntAct) [PMID 31046837]; SRP68 (IntAct) [PMID 31046837]; SRP9 (IntAct/BioGRID) [PMID 31046837]; SRPK1 (IntAct/BioGRID) [PMID 17400507]; SRPRA (IntAct) [PMID 31046837]; SRPRB (IntAct) [PMID 31046837]; SRRM1 (IntAct/BioGRID) [PMID 31046837]; SRRM2 (IntAct) [PMID 31046837]; SRRT (IntAct) [PMID 31046837]; SRSF1 (IntAct) [PMID 31046837]; SRSF11 (IntAct) [PMID 31046837]; SRSF2 (IntAct/BioGRID) [PMID 31046837].
LRRK2 interacts with SRSF3 (IntAct) [PMID 31046837]; SRSF5 (IntAct) [PMID 31046837]; SRSF7 (IntAct) [PMID 31046837]; SSB (BioGRID) [PMID 31046837]; SSBP1 (IntAct) [PMID 31046837]; SSR1 (IntAct) [PMID 31046837]; SSR4 (IntAct) [PMID 24725412, 31046837]; SSRP1 (IntAct) [PMID 31046837]; ST13 (IntAct) [PMID 31046837]; STAC (IntAct/BioGRID) [PMID 24510904]; STAG2 (IntAct) [PMID 31046837]; STAT1 (IntAct) [PMID 31046837]; STAU1 (IntAct) [PMID 31046837]; STIP1 (IntAct/BioGRID) [PMID 24510904, 31046837]; STK24 (BioGRID) [PMID 20949042]; STK25 (BioGRID) [PMID 20949042]; STK26 (IntAct) [PMID 31046837]; STK3 (BioGRID) [PMID 20949042]; STK33 (IntAct) [PMID 24947832]; STK40 (IntAct/BioGRID) [PMID 24510904]; STN1 (IntAct/BioGRID) [PMID 29513927]; STOML2 (IntAct) [PMID 31046837]; STRAP (IntAct/BioGRID) [PMID 31046837]; STRBP (BioGRID) [PMID 19001729]; STT3A (IntAct) [PMID 31046837].
LRRK2 interacts with STT3B (IntAct) [PMID 31046837]; STUB1 (IntAct/DIP/BioGRID) [PMID 19196961, 19536328, 24510904, 28320779, 29513927, 31046837 and 1 more]; STXBP1 (IntAct) [PMID 24687852]; STXBP3 (IntAct) [PMID 31046837]; SUB1 (BioGRID) [PMID 31046837]; SUCLG1 (IntAct) [PMID 31046837]; SUCLG2 (IntAct/BioGRID) [PMID 31046837]; SUDS3 (IntAct) [PMID 24947832]; SUMO2 (IntAct/BioGRID) [PMID 31046837]; SUPT16H (IntAct) [PMID 31046837]; SUPT4H1 (IntAct/BioGRID) [PMID 29513927]; SUPT6H (IntAct) [PMID 31046837]; SUPV3L1 (IntAct) [PMID 31046837]; SURF4 (IntAct) [PMID 31046837]; SVBP (IntAct) [PMID 24275654]; SYNJ1 (BioGRID) [PMID 27794539, 29054882]; TACC3 (IntAct) [PMID 21307259, 24687852]; TACO1 (IntAct) [PMID 31046837]; TADA2B (IntAct) [PMID 31046837]; TAF4 (IntAct) [PMID 23075850]; TAF7L (IntAct) [PMID 24947832]; TAGLN2 (IntAct/BioGRID) [PMID 31046837]; TALDO1 (IntAct) [PMID 31046837]; TAOK3 (BioGRID) [PMID 20949042]; TARDBP (IntAct) [PMID 31046837].
LRRK2 interacts with TARS1 (IntAct/BioGRID) [PMID 31046837]; TARS2 (IntAct) [PMID 31046837]; TAS2R60 (IntAct/BioGRID) [PMID 29513927]; TBC1D22B (IntAct/BioGRID) [PMID 29513927]; TBCB (IntAct/BioGRID) [PMID 31046837]; TBCD (IntAct) [PMID 31046837]; TBCE (IntAct) [PMID 31046837]; TBL3 (IntAct) [PMID 31046837]; TCAF1 (IntAct) [PMID 31046837]; TCEA2 (IntAct/BioGRID) [PMID 29513927]; TCERG1 (IntAct) [PMID 31046837]; TCF25 (IntAct) [PMID 24947832, 31046837]; TCOF1 (IntAct) [PMID 31046837]; TCP1 (IntAct) [PMID 31046837]; TCP10L (IntAct/BioGRID) [PMID 29513927]; TECR (IntAct) [PMID 31046837]; TELO2 (IntAct) [PMID 31046837]; TES (IntAct) [PMID 31046837]; TEX10 (IntAct) [PMID 31046837]; TFB2M (IntAct) [PMID 31046837]; TFG (IntAct) [PMID 31046837]; TFRC (IntAct) [PMID 31046837]; TGIF2LX (IntAct/BioGRID) [PMID 29513927]; TGM3 (IntAct) [PMID 31046837]; TGOLN2 (BioGRID) [PMID 24510904].
LRRK2 interacts with THOC1 (IntAct) [PMID 24725412]; THOC2 (IntAct) [PMID 31046837]; THOC3 (IntAct) [PMID 31046837]; THOP1 (IntAct) [PMID 31046837]; THRAP3 (IntAct) [PMID 31046837]; THUMPD3 (IntAct) [PMID 31046837]; TIGAR (IntAct) [PMID 31046837]; TIMM13 (IntAct/BioGRID) [PMID 31046837]; TIMM21 (IntAct) [PMID 31046837]; TIMM23B (IntAct) [PMID 31046837]; TIMM29 (IntAct) [PMID 31046837]; TIMM44 (IntAct) [PMID 31046837]; TIMM50 (IntAct) [PMID 31046837]; TIPRL (IntAct) [PMID 31046837]; TK1 (IntAct/BioGRID) [PMID 26496610]; TKT (IntAct/BioGRID) [PMID 31046837]; TLE4 (IntAct) [PMID 31046837]; TLN1 (IntAct) [PMID 31046837]; TM9SF2 (IntAct) [PMID 31046837]; TM9SF3 (IntAct) [PMID 31046837]; TMCO1 (IntAct) [PMID 31046837]; TMEM11 (IntAct) [PMID 31046837]; TMEM263 (IntAct) [PMID 31046837]; TMEM33 (BioGRID) [PMID 31046837]; TMEM97 (IntAct) [PMID 31046837].
LRRK2 interacts with TMOD3 (BioGRID) [PMID 20876399]; TMPO (IntAct) [PMID 23075850, 31046837]; TMPRSS13 (IntAct) [PMID 31046837]; TMX1 (IntAct/BioGRID) [PMID 31046837]; TNFRSF13C (IntAct) [PMID 31046837]; TNPO1 (IntAct/BioGRID) [PMID 21983832, 31046837]; TNPO3 (IntAct) [PMID 31046837]; TOE1 (IntAct) [PMID 31046837]; TOMM22 (IntAct) [PMID 31046837]; TOMM40 (IntAct) [PMID 31046837]; TOMM70 (IntAct/BioGRID) [PMID 31046837]; TOR1AIP1 (IntAct) [PMID 24725412, 31046837]; TOR1AIP2 (IntAct) [PMID 24947832]; TP53 (IntAct/BioGRID) [PMID 24725412, 26384650, 31046837]; TP53BP1 (IntAct) [PMID 23075850]; TP53TG3 (IntAct) [PMID 24947832]; TP53TG3B (IntAct) [PMID 24947832]; TP53TG3C (IntAct) [PMID 24947832]; TP53TG3D (IntAct) [PMID 24947832]; TP53TG3E (IntAct) [PMID 24947832]; TP53TG3F (IntAct) [PMID 24947832]; TPI1 (IntAct/BioGRID) [PMID 31046837]; TPM1 (BioGRID) [PMID 20876399]; TPM2 (BioGRID) [PMID 20876399]; TPM3 (IntAct/BioGRID) [PMID 20876399, 31046837].
LRRK2 interacts with TPP2 (IntAct) [PMID 31046837]; TPR (IntAct/BioGRID) [PMID 23075850, 31046837]; TPT1 (IntAct/BioGRID) [PMID 31046837]; TRADD (IntAct/BioGRID) [PMID 19176810]; TRAF2 (BioGRID) [PMID 20949042]; TRAP1 (IntAct) [PMID 24725412, 31046837]; TRAPPC3 (IntAct) [PMID 31046837]; TRIB2 (IntAct) [PMID 24947832]; TRIM23 (BioGRID) [PMID 35844135]; TRIM27 (IntAct) [PMID 31046837]; TRIP13 (IntAct) [PMID 31046837]; TRMT1 (IntAct) [PMID 31046837]; TRMT10C (IntAct) [PMID 31046837]; TRMT112 (IntAct) [PMID 31046837]; TSFM (IntAct) [PMID 31046837]; TSG101 (IntAct) [PMID 31046837]; TSN (IntAct/BioGRID) [PMID 31046837]; TSNAX (IntAct) [PMID 31046837]; TSPO (IntAct) [PMID 31046837]; TSR1 (IntAct) [PMID 31046837]; TTC27 (IntAct/BioGRID) [PMID 29513927, 31046837]; TTC4 (IntAct) [PMID 31046837]; TTI1 (IntAct) [PMID 31046837]; TTK (IntAct) [PMID 24947832]; TTLL1 (IntAct/BioGRID) [PMID 29513927].
LRRK2 interacts with TTLL12 (IntAct) [PMID 31046837]; TUBA1A (IntAct/BioGRID) [PMID 21159966, 22303461, 24275654, 24725412]; TUBA1B (IntAct) [PMID 24275654]; TUBA1C (IntAct/BioGRID) [PMID 18214993, 24275654]; TUBA4A (IntAct) [PMID 24275654, 31046837]; TUBAL3 (IntAct) [PMID 31046837]; TUBB (IntAct/BioGRID) [PMID 18214993, 19545277, 24275654, 24687852, 24947832, 31046837]; TUBB1 (IntAct) [PMID 24275654]; TUBB2A (IntAct) [PMID 24275654, 31046837]; TUBB2B (IntAct) [PMID 24275654]; TUBB3 (IntAct) [PMID 24275654]; TUBB4A (IntAct) [PMID 24275654, 31046837]; TUBB4B (IntAct/BioGRID) [PMID 19545277, 24275654, 31046837]; TUBB6 (IntAct) [PMID 24275654, 31046837]; TUBG1 (IntAct) [PMID 24725412, 31046837]; TUBGCP2 (IntAct) [PMID 31046837]; TUFM (IntAct) [PMID 24725412, 31046837]; TWF2 (IntAct) [PMID 31046837]; TXN (IntAct) [PMID 31046837]; TXNDC17 (IntAct/BioGRID) [PMID 31046837]; TXNDC5 (IntAct) [PMID 31046837]; U2AF1 (IntAct) [PMID 31046837]; U2AF2 (IntAct) [PMID 31046837]; U2SURP (IntAct/BioGRID) [PMID 31046837]; UAP1 (IntAct) [PMID 31046837].
LRRK2 interacts with UBA1 (IntAct) [PMID 31046837]; UBA5 (IntAct) [PMID 31046837]; UBA52 (IntAct/DIP) [PMID 19196961, 31046837]; UBA6 (IntAct) [PMID 31046837]; UBAP2 (IntAct) [PMID 31046837]; UBAP2L (IntAct) [PMID 31046837]; UBB (DIP) [PMID 19196961]; UBC (IntAct/DIP) [PMID 19196961]; UBE2D3 (IntAct) [PMID 31046837]; UBE2E1 (IntAct) [PMID 31046837]; UBE2I (IntAct) [PMID 31046837]; UBE2K (IntAct) [PMID 31046837]; UBE2L3 (IntAct) [PMID 31046837]; UBE2M (IntAct) [PMID 31046837]; UBE2N (IntAct/BioGRID) [PMID 31046837]; UBE2O (IntAct) [PMID 31046837]; UBE2Q1 (IntAct) [PMID 31046837]; UBE2S (IntAct) [PMID 31046837]; UBE2T (IntAct) [PMID 31046837]; UBE2Z (IntAct) [PMID 31046837]; UBE3C (IntAct) [PMID 24725412]; UBE4A (IntAct) [PMID 31046837]; UBR4 (IntAct) [PMID 31046837]; UBXN10 (IntAct/BioGRID) [PMID 29513927]; UCHL1 (IntAct/BioGRID) [PMID 31046837].
LRRK2 interacts with UCHL3 (IntAct) [PMID 31046837]; UCHL5 (IntAct) [PMID 31046837]; UCK2 (IntAct) [PMID 31046837]; UFD1 (IntAct/BioGRID) [PMID 24510904]; UFL1 (IntAct) [PMID 31046837]; UGDH (IntAct) [PMID 31046837]; UGGT1 (IntAct/BioGRID) [PMID 31046837]; UHRF1 (IntAct) [PMID 31046837]; UMPS (IntAct) [PMID 31046837]; UNC45A (IntAct) [PMID 31046837]; UPF1 (IntAct) [PMID 31046837]; UQCC1 (IntAct) [PMID 31046837]; UQCR10 (IntAct/BioGRID) [PMID 31046837]; UQCRB (IntAct/BioGRID) [PMID 29513927]; UQCRC1 (IntAct) [PMID 31046837]; UQCRC2 (IntAct) [PMID 31046837]; UQCRFS1 (IntAct/BioGRID) [PMID 31046837]; UQCRQ (IntAct) [PMID 31046837]; USO1 (IntAct) [PMID 31046837]; USP10 (IntAct) [PMID 31046837]; USP15 (IntAct/BioGRID) [PMID 31046837]; USP24 (IntAct) [PMID 31046837]; USP39 (IntAct/BioGRID) [PMID 29513927, 31046837]; USP5 (IntAct) [PMID 31046837]; USP7 (IntAct) [PMID 31046837].
LRRK2 interacts with USP9X (IntAct) [PMID 31046837]; VARS1 (IntAct) [PMID 31046837]; VASH2 (IntAct/BioGRID) [PMID 24510904]; VCL (IntAct) [PMID 31046837]; VCP (IntAct) [PMID 31046837]; VDAC1 (IntAct/BioGRID) [PMID 21370995, 31046837]; VDAC2 (BioGRID) [PMID 31046837]; VDAC3 (IntAct) [PMID 31046837]; VGF (IntAct) [PMID 24947832]; VGLL4 (IntAct/BioGRID) [PMID 29513927]; VIM (IntAct/BioGRID) [PMID 17400507, 19826009, 31046837]; VN1R1 (IntAct/BioGRID) [PMID 29513927]; VPS26A (IntAct) [PMID 31046837]; VPS29 (IntAct) [PMID 31046837]; VPS35 (IntAct) [PMID 31046837]; VPS45 (IntAct) [PMID 31046837]; VPS4A (IntAct) [PMID 24725412, 31046837]; VTA1 (IntAct) [PMID 31046837]; WARS1 (IntAct) [PMID 31046837]; WASF1 (IntAct) [PMID 24725412]; WASF2 (IntAct) [PMID 24725412]; WDR12 (IntAct) [PMID 31046837]; WDR18 (IntAct) [PMID 31046837]; WDR26 (IntAct) [PMID 31046837]; WDR5 (IntAct) [PMID 24725412].
LRRK2 interacts with WDR6 (IntAct) [PMID 31046837]; WDR77 (IntAct) [PMID 31046837]; WDR91 (IntAct) [PMID 31046837]; WIPF1 (IntAct) [PMID 24510904]; WRNIP1 (IntAct) [PMID 31046837]; WSB1 (IntAct/BioGRID) [PMID 27273569]; WT1-AS (IntAct/BioGRID) [PMID 29513927]; XIRP2 (IntAct/BioGRID) [PMID 24510904]; XPNPEP1 (IntAct) [PMID 31046837]; XPO1 (IntAct) [PMID 31046837]; XPO7 (IntAct) [PMID 31046837]; XRCC1 (IntAct) [PMID 31046837]; XRCC5 (IntAct) [PMID 31046837]; XRCC6 (IntAct) [PMID 31046837]; YARS1 (IntAct) [PMID 31046837]; YARS2 (IntAct) [PMID 31046837]; YBX1 (IntAct/BioGRID) [PMID 31046837]; YKT6 (IntAct) [PMID 31046837]; YME1L1 (IntAct) [PMID 24725412]; YTHDC2 (IntAct) [PMID 31046837]; YTHDF2 (IntAct) [PMID 31046837]; YTHDF3 (IntAct/BioGRID) [PMID 31046837]; YWHAB (IntAct/BioGRID) [PMID 20642453, 24510904, 24947832, 31046837]; YWHAE (IntAct/BioGRID) [PMID 20642453, 23075850, 24687852, 24725412, 24947832, 31046837]; YWHAG (IntAct/BioGRID) [PMID 20642453, 23075850, 24351927, 24947832, 28202711, 31046837].
LRRK2 interacts with YWHAH (IntAct/BioGRID) [PMID 20642453, 23075850, 29541021, 31046837]; YWHAQ (IntAct/BioGRID) [PMID 20642453, 22612223, 23075850, 24351927, 24510904, 24947832 and 3 more]; YWHAZ (IntAct/BioGRID) [PMID 20642453, 23075850, 24351927, 24510904, 24947832, 26375402 and 1 more]; YY1 (IntAct) [PMID 31046837]; ZAP70 (IntAct/BioGRID) [PMID 29513927]; ZC3H11A (IntAct) [PMID 31046837]; ZC3H15 (IntAct) [PMID 31046837]; ZC3HAV1L (IntAct) [PMID 31046837]; ZFAND5 (IntAct/BioGRID) [PMID 24510904]; ZMPSTE24 (IntAct) [PMID 31046837]; ZMYM5 (IntAct/BioGRID) [PMID 29513927]; ZNF598 (IntAct) [PMID 31046837]; ZNF622 (IntAct) [PMID 31046837]; ZNF638 (IntAct) [PMID 31046837]; ZRANB2 (IntAct/BioGRID) [PMID 23075850, 29513927]; ZSCAN26 (IntAct) [PMID 24947832]; ZZZ3 (IntAct) [PMID 24947832].
LRRK2 is in a complex with CASP8 (CORUM) [PMID 19176810]; CDC37 (CORUM) [PMID 16321986]; FADD (CORUM) [PMID 19176810]; HSP90AB1 (CORUM) [PMID 16321986, 19196961]; STUB1 (CORUM) [PMID 19196961].